# GO0042220 response to cocaine

Organism: Homo sapiens
Source: miEAA, miRWalk GO mature

microRNAs (14):
- hsa-let-7a-5p
- hsa-let-7d
- hsa-miR-1-3p
- hsa-miR-10a-5p
- hsa-miR-125b-5p
- hsa-miR-17-5p
- hsa-miR-19a-3p
- hsa-miR-26b-5p
- hsa-miR-30c-5p
- hsa-miR-320a-3p
- hsa-miR-335-5p
- hsa-miR-425-5p
- hsa-miR-9-5p
- hsa-miR-96-5p
